# GOBP_REGULATION_OF_ALCOHOL_BIOSYNTHETIC_PROCESS

Organism: Mus musculus
Source: MSigDB 2026.2.Mm, GO biological process

regulation of alcohol biosynthetic process

Members (66):
Chlsn, Abcg1, Insig1, Scap, Gper1, Cyp7a1, P2ry6, Erlin1, Pth, Cd244a, Bmp6, Prkg1, Arrb1, Mbtps1, P2ry1, Bmp2, H6pd, Apob, Clcn2, Aqp8, Idi2, Sec14l2, Dkk3, Erlin2, Paqr3,
Prkaca, Mbtps2, Pex2, Marchf6, Apoe, Akt1, Fdps, Mas1, Pck1, Dgkq, Lhcgr, Adcyap1r1, Srebf1, Mapk1, Plcd1, Isyna1, Insig2, Rest, Plek, Bmp5, Gpr146, Fgf1, Avpr1b, Pth1r, Qki,
Scp2, Pou1f1, Lpcat3, Npy1r, Snca, Kpnb1, Ptafr, Wnt4, Ntsr1, Dhcr7, Myh9, Abcg4, Grk2, Srebf2, Dab2, Gnai1

Exact source: GO:1902930
